PMC10675221__F2
Homo sapiens, Harmonizome dataset PFOCR Pathway Figure Associations 2024

Results of the Kyoto Encyclopedia of Genes and Genomes (KEGG) pathway analysis (Pathway Figure Optical Character Recognition, )

Study: PMC10675221
Link: https://pfocr.wikipathways.org/figures/PMC10675221__F2.html
Set type: pathway
Association: protein-pathway associations extracted from figures in published literature
Measurement: association by literature curation

Genes (110):
- ABL1 (ABL proto-oncogene 1, non-receptor tyrosine kinase)
- AKT1 (AKT serine/threonine kinase 1)
- AKT2 (AKT serine/threonine kinase 2)
- ALOX5 (arachidonate 5-lipoxygenase)
- BCL2 (BCL2 apoptosis regulator)
- BCL2L1 (BCL2 like 1)
- BRAF (B-Raf proto-oncogene, serine/threonine kinase)
- BTK (Bruton tyrosine kinase)
- CASP1 (caspase 1)
- CASP3 (caspase 3)
- CCNA2 (cyclin A2)
- CCNB1 (cyclin B1)
- CCNB2 (cyclin B2)
- CCR5 (C-C motif chemokine receptor 5)
- CDC25B (cell division cycle 25B)
- CDK1 (cyclin dependent kinase 1)
- CDK2 (cyclin dependent kinase 2)
- CDK4 (cyclin dependent kinase 4)
- CFTR (CF transmembrane conductance regulator)
- CHEK1 (checkpoint kinase 1)
- CNR1 (cannabinoid receptor 1)
- CPT1A (carnitine palmitoyltransferase 1A)
- CYP17A1 (cytochrome P450 family 17 subfamily A member 1)
- DNM1 (dynamin 1)
- EDNRA (endothelin receptor type A)
- EGFR (epidermal growth factor receptor)
- ERBB2 (erb-b2 receptor tyrosine kinase 2)
- ESR1 (estrogen receptor 1)
- ESR2 (estrogen receptor 2)
- F2 (coagulation factor II, thrombin)
- FABP1 (fatty acid binding protein 1)
- FABP4 (fatty acid binding protein 4)
- FLT1 (fms related receptor tyrosine kinase 1)
- FYN (FYN proto-oncogene, Src family tyrosine kinase)
- GSK3B (glycogen synthase kinase 3 beta)
- HDAC1 (histone deacetylase 1)
- HDAC2 (histone deacetylase 2)
- HDAC3 (histone deacetylase 3)
- HIF1A (hypoxia inducible factor 1 subunit alpha)
- HLA-DRB1 (major histocompatibility complex, class II, DR beta 1)
- HMGCR (3-hydroxy-3-methylglutaryl-CoA reductase)
- HSP90AA1 (heat shock protein 90 alpha family class A member 1)
- IGF1R (insulin like growth factor 1 receptor)
- IL2 (interleukin 2)
- IL6 (interleukin 6)
- INSR (insulin receptor)
- ITGA4 (integrin subunit alpha 4)
- ITGAV (integrin subunit alpha V)
- ITGB2 (integrin subunit beta 2)
- ITGB3 (integrin subunit beta 3)
- ITK (IL2 inducible T cell kinase)
- JAK1 (Janus kinase 1)
- JAK2 (Janus kinase 2)
- JAK3 (Janus kinase 3)
- JUN (Jun proto-oncogene, AP-1 transcription factor subunit)
- KDR (kinase insert domain receptor)
- LCK (LCK proto-oncogene, Src family tyrosine kinase)
- MAP3K14 (mitogen-activated protein kinase kinase kinase 14)
- MAPK10 (mitogen-activated protein kinase 10)
- MAPK11 (mitogen-activated protein kinase 11)
- MAPK14 (mitogen-activated protein kinase 14)
- MAPK3 (mitogen-activated protein kinase 3)
- MAPK9 (mitogen-activated protein kinase 9)
- MCL1 (MCL1 apoptosis regulator, BCL2 family member)
- MDM2 (MDM2 proto-oncogene)
- MMP1 (matrix metallopeptidase 1)
- MMP13 (matrix metallopeptidase 13)
- MMP2 (matrix metallopeptidase 2)
- MMP3 (matrix metallopeptidase 3)
- MMP9 (matrix metallopeptidase 9)
- MTOR (mechanistic target of rapamycin kinase)
- NCOA2 (nuclear receptor coactivator 2)
- NGFR (nerve growth factor receptor)
- NLRP3 (NLR family pyrin domain containing 3)
- NOS2 (nitric oxide synthase 2)
- NTRK1 (neurotrophic receptor tyrosine kinase 1)
- PARP1 (poly(ADP-ribose) polymerase 1)
- PDGFRB (platelet derived growth factor receptor beta)
- PDPK1 (3-phosphoinositide dependent protein kinase 1)
- PGR (progesterone receptor)
- PIK3CA (phosphatidylinositol-4,5-bisphosphate 3-kinase catalytic subunit alpha)
- PIK3CB (phosphatidylinositol-4,5-bisphosphate 3-kinase catalytic subunit beta)
- PLA2G4A (phospholipase A2 group IVA)
- PLAU (plasminogen activator, urokinase)
- PLCG1 (phospholipase C gamma 1)
- PPP2CA (protein phosphatase 2 catalytic subunit alpha)
- PRKCA (protein kinase C alpha)
- PRKCD (protein kinase C delta)
- PTGS2 (prostaglandin-endoperoxide synthase 2)
- PTPN1 (protein tyrosine phosphatase non-receptor type 1)
- PTPN11 (protein tyrosine phosphatase non-receptor type 11)
- PTPN2 (protein tyrosine phosphatase non-receptor type 2)
- PTPN6 (protein tyrosine phosphatase non-receptor type 6)
- RELA (RELA proto-oncogene, NF-kB subunit)
- RIPK2 (receptor interacting serine/threonine kinase 2)
- ROCK2 (Rho associated coiled-coil containing protein kinase 2)
- RORC (RAR related orphan receptor C)
- RPS6KB1 (ribosomal protein S6 kinase B1)
- RXRA (retinoid X receptor alpha)
- RXRB (retinoid X receptor beta)
- RXRG (retinoid X receptor gamma)
- SERPINE1 (serpin family E member 1)
- SRC (SRC proto-oncogene, non-receptor tyrosine kinase)
- STAT1 (signal transducer and activator of transcription 1)
- STAT3 (signal transducer and activator of transcription 3)
- STAT6 (signal transducer and activator of transcription 6)
- SYK (spleen associated tyrosine kinase)
- TLR4 (toll like receptor 4)
- TNF (tumor necrosis factor)
- XIAP (X-linked inhibitor of apoptosis)
